Salivary Gland-ionocyte
Homo sapiens, Enrichr library Tabula Sapiens

Set type: marker genes of a cell type
Resource: https://tabula-sapiens-portal.ds.czbiohub.org/

Genes (99):
ACTG1, ANXA2, ASCL3, ATP1B1, ATP6V0B, B2M, CALM1, CALM2, CD9, CFTR, DEFB1, DSTN, EEF1A1, EIF1, FOS, FOSB, FTH1, FTL, GAPDH, GSTP1, H3-3B, HSP90AA1, HSPB1, ITPR2, JUN,
KRT18, KRT19, KRT7, KRT8, KTN1, LGALS3, MT-ATP6, MT-CO1, MT-CO2, MT-CO3, MT-CYB, MT-ND1, MT-ND2, MT-ND3, MT-ND4, MT-ND5, MUC16, MYL6, PTMA, RARRES1, RARRES2, RPL10A, RPL11, RPL12, RPL13A,
RPL15, RPL18, RPL18A, RPL19, RPL21, RPL28, RPL29, RPL3, RPL30, RPL32, RPL34, RPL35A, RPL36, RPL37, RPL37A, RPL41, RPL6, RPL7A, RPL8, RPL9, RPLP1, RPLP2, RPS11, RPS14, RPS15,
RPS16, RPS18, RPS19, RPS2, RPS20, RPS24, RPS27, RPS27A, RPS28, RPS29, RPS3, RPS4X, RPS6, RPS8, RPS9, S100A11, S100A6, SLPI, SYNE2, TFCP2L1, TMPRSS11E, TMSB4X, TPT1, WFDC2
